Transcription factor: PITX1 (paired like homeodomain 1)
Species: Homo sapiens
Database: ChEA3 tissue library, lymphatic
Content: genes co-expressed with the factor in samples of this tissue

Co-expressed genes (300):
PNMA6A MINDY4 DQX1 CXADRP3 GRAMD4P4 IGHV3-41 GRAMD4P2 HNF1B SLC6A21P BMPR1AP2 SAMD7 GGT4P TLX2 RP11-30H9.1 DSCR8 AL589743.1 MT1H FEV TMPRSS6 COX7BP1 IGKV1D-12 CTA-714B7.4 RP11-379K17.9 RP11-356M20.1 AL162151.3
INPP5J BMPR1AP1 RP11-810K23.7 RP11-578O24.2 GPR160 AACSP1 RP11-132J14.3 NAPSA USP43 ACP3 ICAM5 RRP9 GOT2 RP11-341D18.5 AC090945.1 HOXD12 GEMIN8 RP11-533K9.3 UGT2B17 CYP2C58P AP002414.1 NIT2 RTL4 ARHGEF26 LHFPL3
TTLL12 LRRC31 RP11-554D14.2 ATP1B1 RUVBL1 HOMER2P1 RBMY1D DDC KLHL6 LRRC4C RP11-379K17.2 IGLVIVOR22-1 AP000362.1 AFMID PRDM15 NME1 RP11-72M10.4 H2AB1 NIBAN3 CCDC182 PCCB ZNF444P1 RP11-1081M5.3 UBTFL9 FOLH1
C11orf71 PLEKHH1 C10orf62 FAAH RNF183 OPRK1 NCAM2 AKAP8P1 RP11-1134I14.2 PRAC1 CTC-830E23.1 NDUFB4 HOXB13 BSNDP2 STXBP5L POLD2 EDN2 AR FOXA1 KLHL1 SLC30A4 MSGN1 TTC6 RP11-895M11.2 GEN1
TMEM190 RP11-810K23.10 RANBP3L PAQR6 NIPSNAP3A GAGE12J RP11-528A10.1 TLCD1 IP6K2 EPB41L4B PGAP2 ZBBX MT1G NADK2 LUZP2 RP11-810K23.9 CFAP52 POU2AF3 BCS1L SLITRK3 OR51A9P STEAP2 ETFA MATCAP1 LRRC75B
NECAB3 PPFIA2 EFL1P2 RPS26P5 HTR2C WDR72 RP11-744O11.2 MME LPIN3 RP11-512G4.1 CYP2C19 RP11-12N13.2 KCNK1 OR11J2P EPHA6 BUD23 GRK1 TKFC RP11-678L1.1 PKP3 KRT8P30 OR11J5P BCAP31P1 GTPBP3 MRPL24
PRDX2 MANEA PFKM EEF1B2P8 MCCC2 MCAT FOXRED1 NOP16 BROX SLC25A10 NAALADL2 RP11-500K19.2 RAB6C GULP1 PRKD1 STPG3 TIMM50 MAGEA2 PYCR3 SMUG1 KB-226F1.4 DHRS7 ZNF519P3 SI NAXE
IQCF6 RDH11 SDHDP1 CBX8 RNF224 MTCO3P38 GTF2H2 CARS1P2 MYL5 VDAC2P1 HNRNPA1P73 IL4R NF1P2 MOCOS CSMD1 NF1P1 TMEM208 TTBK1 COA4 SELENBP1 BSCL2 MB RLN1 GATA4 TMEFF2
ATP5F1A RLN2 CFAP276 SVIP NF1P9 DSEL CRB3 RP11-1J11.1 TSKS RP11-1267H10.4 PPP3CA RP11-498E11.2 APEH OR7E96P MTND4P20 CCT3 AC142525.1 CNTNAP4 EME2 SLC4A4 SPOUT1 PHF21B NOC2L CPNE3 SNX18P2
KLHDC9 AIDA ATP5MC1 MAGEA9 ERLN EEF1DP4 IPO4 RP11-1267H10.3 GAGE1 MID1IP1 TRAF4 PRDX6 HOXC13 AC016577.1 RP11-173M1.5 POLR2H ASPNAT PPA2 THAP12P4 ERVV-1 MTND4P17 CTC-535M15.1 GPRIN2 BX255923.2 NAPSB
ACY1 AC133551.1 ENDOV FBXL17 TP53TG3F TRPM4 PRDM9 NETO1 AC009237.11 NSMCE1 RP11-249C24.12 ZC2HC1C MAGEA3 FLAD1 UGT2B29P RP11-419C19.3 TFF1 ARG2 RPP25L RBMY2YP QTRT1 RP11-393K19.1 SLC25A11 VCY VCY1B
PLGRKT POLR3H PPP4R4 SMKR1 STEAP1 UGT1A10 CCDC51 ABHD14B GRHPR HNF4A CFAP263 CLDN7 RIOX2 NIT1 KASH5 RPL18P13 TMEM141 MYO7A GAGE12F GAGE12G HIBADH ZIC2 MRPS26 MRPL58 MIX23
